microRNA set: RP11-1E3.1
Species: Homo sapiens
Database: miEAA, NPInter precursor

microRNAs (1):
hsa-mir-32
